Compound: PD139699
Species: Homo sapiens
Database: Probes & Drugs

Targets (4):
- TGM3 (transglutaminase 3): covalent
- TGM1 (transglutaminase 1): biochemical pActivity 4.66
- TGM2 (transglutaminase 2): biochemical pActivity 6.51
- F13A1 (coagulation factor XIII A chain): covalent; biochemical pActivity 6.01
